Organism: Mus musculus
Source: Gene Ontology annotations
Aspect: biological process
Evidence codes: IDA direct assay; IEA electronic annotation; ISO sequence orthology; ISS sequence or structural similarity

Genes annotated directly (2):
- Hsd11b1 (hydroxysteroid 11-beta dehydrogenase 1): involved in, IDA PMID:8940387; ISO; IEA
- Ywhah (tyrosine 3-monooxygenase/tryptophan 5-monooxygenase activation protein, eta polypeptide): involved in, ISS; IEA; ISO

GO term: glucocorticoid catabolic process
The chemical reactions and pathways resulting in the breakdown of glucocorticoids, hormonal C21 corticosteroids synthesized from cholesterol.
Identifier: GO:0006713
Synonyms: glucocorticoid breakdown; glucocorticoid catabolism; glucocorticoid degradation
Parent terms: is a steroid catabolic process; is a glucocorticoid metabolic process
